SUMO ligase activity
Saccharomyces cerevisiae S288C, Gene Ontology annotations

Catalysis of the transfer of SUMO to a substrate protein via the reaction X-SUMO + S = X + S-SUMO, where X is either an E2 or E3 enzyme, the X-SUMO linkage is a thioester bond, and the S-SUMO linkage is an isopeptide bond between the C-terminal amino acid of SUMO and the epsilon-amino group of lysine residues in the substrate.

Identifier: GO:0061665
Parent terms: is a SUMO transferase activity; is a ubiquitin-like protein ligase activity
Aspect: molecular function
Evidence codes: IBA biological aspect of ancestor; IDA direct assay

Genes annotated directly (4):
- NFI1 (SUMO ligase NFI1): enables, IBA
- SIZ1 (SUMO ligase SIZ1): enables, IBA
- WSS1 (metalloendopeptidase WSS1): enables, IDA PMID:26349035
- MMS21 (SUMO ligase MMS21): enables, IBA
